# 19286929-SuppTable2d

Organism: Homo sapiens
Source: Harmonizome dataset GeneSigDB Published Gene Signatures
Set type: PubMedID
Association: gene-PubMedID associations by PubMedID of publication reporting gene signature
Measurement: association by data aggregation

Genes (35):
CARD10, PARP11, TNFSF10, PDCD10, PARP3, STK17B, CARD6, APAF1, ERN1, PARP1, NOD1, LUC7L3, CASP4, CSRNP1, TIAL1, TRAF1, ZNF346, PARP9, EGLN3, DAPK2, DIDO1, BFAR, MAL, CASP7, TRADD,
PAPOLA, RTN4, TPT1, TIA1, JMY, BID, FCMR, CASP12, STK3, THAP3

Study: PMID:19286929
Link: http://genesigdb.org/genesigdb/signaturedetail.jsp?signatureId=19286929-SuppTable2d
